Compound: ESTRADIOL VALERATE
Species: Homo sapiens
Database: DGIdb

Targets (45):
- PPARG (peroxisome proliferator activated receptor gamma): DTC
- RECQL (RecQ like helicase): DTC
- CYP2D6 (cytochrome P450 family 2 subfamily D member 6 (gene/pseudogene)): DTC
- TGFB1 (transforming growth factor beta 1): NCI
- LEP (leptin): NCI
- NOS2 (nitric oxide synthase 2): NCI
- CYP2C9 (cytochrome P450 family 2 subfamily C member 9): DTC
- TAT (tyrosine aminotransferase): NCI
- PTH1R (parathyroid hormone 1 receptor): NCI
- PZP (PZP alpha-2-macroglobulin like): NCI
- OXTR (oxytocin receptor): NCI
- TCL1A (TCL1 family AKT coactivator A): PharmGKB
- GPER1 (G protein-coupled estrogen receptor 1): agonist; DTC, GuideToPharmacology
- NR3C1 (nuclear receptor subfamily 3 group C member 1): DTC, NCI
- SLC36A1 (solute carrier family 36 member 1): inhibitor; GuideToPharmacology
- RORC (RAR related orphan receptor C): DTC
- SLC2A4 (solute carrier family 2 member 4): NCI
- KCNMA1 (potassium calcium-activated channel subfamily M alpha 1): activator; GuideToPharmacology
- NFE2L2 (NFE2 like bZIP transcription factor 2): PharmGKB
- CYP3A4 (cytochrome P450 family 3 subfamily A member 4): DTC
- VDR (vitamin D receptor): NCI
- ESR1 (estrogen receptor 1): agonist; ChEMBL, DTC, GuideToPharmacology, TEND, TTD, TdgClinicalTrial
- SERPINC1 (serpin family C member 1): FDA
- ESRRA (estrogen related receptor alpha): DTC
- PROC (protein C, inactivator of coagulation factors Va and VIIIa): FDA
- EHMT2 (euchromatic histone lysine methyltransferase 2): DTC
- CYP2C19 (cytochrome P450 family 2 subfamily C member 19): DTC
- CCN2 (cellular communication network factor 2): NCI
- KCNH2 (potassium voltage-gated channel subfamily H member 2): NCI
- CP (ceruloplasmin): NCI
- IDH1 (isocitrate dehydrogenase (NADP(+)) 1): DTC
- GAPDH (glyceraldehyde-3-phosphate dehydrogenase): NCI
- NTRK1 (neurotrophic receptor tyrosine kinase 1): NCI
- NR1I2 (nuclear receptor subfamily 1 group I member 2): agonist; GuideToPharmacology
- CYP1A2 (cytochrome P450 family 1 subfamily A member 2): DTC
- MT-CO1 (mitochondrially encoded cytochrome c oxidase I): NCI
- PTPRC (protein tyrosine phosphatase receptor type C): NCI
- AR (androgen receptor): DTC
- PLAU (plasminogen activator, urokinase): NCI
- SLC2A1 (solute carrier family 2 member 1): NCI
- ESR2 (estrogen receptor 2): agonist; DTC, GuideToPharmacology, TEND, TdgClinicalTrial
- PROS1 (protein S): FDA
- E2F1 (E2F transcription factor 1): NCI
- LIF (LIF interleukin 6 family cytokine): NCI
- HP (haptoglobin): NCI
